Organism: Xenopus laevis
Source: Xenbase phenotype annotations

Genes whose perturbation gives this phenotype (1):
- adam19.S (ADAM metallopeptidase domain 19 S homeolog): morpholino injection PMID:19027850

Phenotype: abnormally localised myoblast
An abnormally localised myoblast.
Identifier: XPO:0127089
Synonyms: abnormal position of myoblast
